somatic diversification of immunoglobulins
Danio rerio, Gene Ontology annotations

The somatic process that results in the generation of sequence diversity of immunoglobulins.

Identifier: GO:0016445
Synonyms: somatic diversification of antibodies
Parent terms: is a somatic diversification of immune receptors; part of immunoglobulin production
Child terms with annotated genes: somatic diversification of immunoglobulins involved in immune response (4); somatic hypermutation of immunoglobulin genes (1); somatic recombination of immunoglobulin gene segments (9)
Aspect: biological process
Evidence codes: IEA electronic annotation

Genes annotated directly (1):
- rev1 (REV1 DNA directed polymerase): involved in, IEA

Further genes annotated to more specific terms (10):
rag2, batf, msh3, xrcc4, nhej1, prkdc, rnf168, samhd1a, sanbr, rnf8
